MP_ABNORMAL_METANEPHRIC_URETERIC_BUD_DEVELOPMENT
Mus musculus, MSigDB 2026.2.Mm, Mammalian Phenotype Ontology

any anomaly in the development of the portion of the ureteric bud tube that contributes to the morphogenesis of the metanephros

Exact source: MP:0011457

Members (5):
Bcl2, Dspp, Emx2, Fgf10, Lgr4
